Organism: Danio rerio
Source: FishEnrichr library GO Biological Process 2018
Set type: genes annotated to a Gene Ontology biological process

Genes (51):
- agr2 (anterior gradient 2)
- aldh1a2 (aldehyde dehydrogenase 1 family, member A2)
- apc (APC regulator of WNT signaling pathway)
- ascl1a (achaete-scute family bHLH transcription factor 1a)
- bmp4 (bone morphogenetic protein 4)
- cdx1b (caudal type homeobox 1 b)
- celf1 (cugbp, Elav-like family member 1)
- cldn15a (claudin 15a)
- ddx46 (DEAD-box helicase 46)
- dhrs9 (dehydrogenase/reductase 9)
- dnmt1 (DNA methyltransferase 1)
- fgfrl1a (fibroblast growth factor receptor like 1a)
- furina (furin, paired basic amino acid cleaving enzyme a)
- gata1a (GATA binding protein 1a)
- gata1b (GATA binding protein 1b)
- gata2a (GATA binding protein 2a)
- gata2b (GATA binding protein 2b)
- gata3 (GATA binding protein 3)
- gata4 (GATA binding protein 4)
- gata5 (GATA binding protein 5)
- gata6 (GATA binding protein 6)
- gpr22a (G protein-coupled receptor 22a)
- hdac1 (histone deacetylase 1)
- hhex (hematopoietically expressed homeobox)
- hnf1ba (HNF1 homeobox Ba)
- hspb12 (heat shock protein, alpha-crystallin-related, b12)
- hspb7 (heat shock protein family B (small) member 7)
- klf5a (KLF transcription factor 5a)
- mb (myoglobin)
- mtch2 (mitochondrial carrier homolog 2)
- mtor (mechanistic target of rapamycin kinase)
- myo5b (myosin VB)
- nol9 (nucleolar protein 9)
- nphp4 (nephronophthisis 4)
- nr5a2 (nuclear receptor subfamily 5, group A, member 2)
- nup54 (nucleoporin 54)
- pllp (plasmolipin)
- polr3b (polymerase (RNA) III (DNA directed) polypeptide B)
- prickle1a (prickle homolog 1a)
- prkci (protein kinase C, iota)
- rargb (retinoic acid receptor, gamma b)
- rbm19 (RNA binding motif protein 19)
- rps6ka3a (ribosomal protein S6 kinase A3a)
- ruvbl2 (RuvB-like AAA ATPase 2)
- selenoh (selenoprotein H)
- septin6 (septin 6)
- spaw (southpaw)
- stk11 (serine/threonine kinase 11)
- tbx16 (T-box transcription factor 16)
- tbxta (T-box transcription factor Ta)
- tsc2 (TSC complex subunit 2)

Gene list: digestive tract development (GO:0048565)
